Organism: Homo sapiens
Source: GTRD 20.06
Method: at least one ChIP-seq meta-cluster of the factor in the promoter, -1000 to +100 bp from the transcription start site

Bound genes (44):
AC005224.1, AC009961.1, AC104123.1, AP001160.3, CBX4, CCDC124, CCDC88B, CLPB, CORO6, DKK1, ELOVL2, ELOVL2-AS1, ENSG00000173366, ENSG00000280132, ENSG00000282358, ENSG00000282501, FKBP7, FRMD6, FRMD6-AS1, H3C9P, JUP, KIAA1328, LZTS2, MARCHF7, MGRN1,
MIR7155, PDE4A, PDSS2, PITX3, PRKG1-AS1, RAPGEF3, RBBP5, RPIA, SLCO3A1, SMARCD2, SQSTM1, SRF, TBC1D4, TFAP4, TGFB1I1, TMEM179B, TPGS2, ZBTB39, ZCCHC4

Factor: LMNB2 (lamin B2)
